alpha,alpha-trehalase activity
Danio rerio, Gene Ontology annotations

Catalysis of the reaction: alpha,alpha-trehalose + H2O = 2 D-glucose.

Identifier: GO:0004555
Parent terms: is a trehalase activity
Aspect: molecular function
Evidence codes: IBA biological aspect of ancestor; IEA electronic annotation

Genes annotated directly (1):
- treh (trehalase (brush-border membrane glycoprotein)): enables, IEA; IBA
